pstpip1
Homo sapiens, Harmonizome dataset GeneRIF Biological Term Annotations

proline-serine-threonine phosphatase interacting protein 1. The protein encoded by this gene binds to the cytoplasmic tail of CD2, an effector of T cell activation and adhesion, negatively affecting CD2-triggered T cell activation. The encoded protein appears to be a scaffold protein and a regulator of the actin cytoskeleton. It has also been shown to bind ABL1, PTPN18, WAS, CD2AP, and PTPN12. Mutations in this gene are a cause of PAPA syndrome. [provided by RefSeq, Jul 2008] (NCBI Entrez Gene Database, 9051)

Set type: biological term
Association: gene-biological term associations from literature-supported statements describing functions of genes
Measurement: association by literature curation

Genes (6):
CD2, CD2AP, MEFV, PSTPIP1, PYCARD, WAS
